Organism: Mus musculus
Source: MSigDB 2026.2.Mm, Mammalian Phenotype Ontology

Members (27):
- Abcb4 (ATP-binding cassette, sub-family B member 4)
- Acp2 (acid phosphatase 2, lysosomal)
- Agtr2 (angiotensin II receptor, type 2)
- Ank (progressive ankylosis)
- Ano5 (anoctamin 5)
- Chsy1 (chondroitin sulfate synthase 1)
- Cldn18 (claudin 18)
- Clec11a (C-type lectin domain family 11, member a)
- Fig4 (FIG4 phosphoinositide 5-phosphatase)
- Fndc5 (fibronectin type III domain containing 5)
- Lgals3 (lectin, galactose binding, soluble 3)
- Lrp4 (low density lipoprotein receptor-related protein 4)
- Mecom (MDS1 and EVI1 complex locus)
- Mir185 (microRNA 185)
- Mitf (melanogenesis associated transcription factor)
- Notch2 (notch 2)
- Notch3 (notch 3)
- P3h4 (prolyl 3-hydroxylase family member 4 (non-enzymatic))
- Sfrp4 (secreted frizzled-related protein 4)
- Sost (sclerostin)
- Suco (SUN domain containing ossification factor)
- Tmem119 (transmembrane protein 119)
- Vcp (valosin containing protein)
- Wwox (WW domain-containing oxidoreductase)
- Xylt1 (xylosyltransferase 1)
- Zbtb40 (zinc finger and BTB domain containing 40)
- Zfp467 (zinc finger protein 467)

Gene list: MP_ABNORMAL_TRABECULAR_BONE_CONNECTIVITY_DENSITY
any anomaly in the extent of attachments between trabeculae; it may be expressed in ratios of nodes to free ends, trabecular bone pattern factor, and related measures
Exact source: MP:0010931
